microRNA set: GO0051151 negative regulation of smooth muscle cell differentiation
Species: Rattus norvegicus
Database: miEAA, miRWalk GO mature

microRNAs (1):
rno-miR-290
